Organism: Homo sapiens
Source: Gene Ontology annotations
Aspect: biological process
Evidence codes: IEA electronic annotation

Genes annotated directly (1):
- SRD5A2 (steroid 5 alpha-reductase 2): involved in, IEA

GO term: phthalate metabolic process
The chemical reactions and pathways involving phthalate, the anion of phthalic acid. Phthalic acid diesters are used industrially in the production of a variety of household and consumer goods including plastic polymers, lubricating oils, and carriers for perfumes in cosmetics, while phthalic acid itself is used industrially as a plasticizer. Terephthalate is used in the synthesis of polyethylene terephthalate (polyethene terephthlate, abbreviated PET or PETE), a plastic polymer with many commercial uses.
Identifier: GO:0018963
Synonyms: phthalate metabolism; phthalic acid metabolic process; phthalic acid metabolism
Parent terms: is a benzene-containing compound metabolic process; is a dicarboxylic acid metabolic process
